Gene list: GOBP_REGULATION_OF_PHOSPHATE_TRANSPORT
Species: Homo sapiens
Database: MSigDB 2026.2.Hs, GO biological process
Description: regulation of phosphate transport
Exact source: GO:0010966

Members (6):
CLDN3 SLC34A1 SFRP4 CRY2 CEBPB FGF23
